microRNA set: AGGUCAC
Species: Gallus gallus
Database: miEAA, miRBase Seed family mature

microRNAs (1):
gga-miR-12271-3p
